# autosomal dominant intellectual developmental disorder 73

Organism: Danio rerio
Source: Alliance of Genome Resources disease annotations
Evidence codes: IEA electronic annotation

An autosomal dominant intellectual developmental disorder characterized by impaired intellectual development that ranges from mild to severe, speech delay, behavioral abnormalities, and nonspecific dysmorphic facial features that has material basis in heterozygous mutation in the TAF4 gene on chromosome 20q13.

Associated genes (1):
- taf4 (TATA-box binding protein associated factor 4): implicated via orthology, IEA based on TAF4 (Hsa)

Identifier: DOID:0061046
Synonyms: MRD73; T4ND; TAF4-RELATED DISORDERS; TAF4-related NDD; TAF4-related neurodevelopmental disorder
Parent terms: is a autosomal dominant intellectual developmental disorder
